# Activated NTRK2 signals through PI3K

Organism: Homo sapiens
Source: Harmonizome dataset Reactome Pathways 2024
Set type: pathway
Association: protein-pathway associations from curated pathways
Measurement: association by literature curation

Genes (7):
- NTRK2 (neurotrophic receptor tyrosine kinase 2)
- NTF4 (neurotrophin 4)
- GAB1 (GRB2 associated binding protein 1)
- GRB2 (growth factor receptor bound protein 2)
- PIK3CA (phosphatidylinositol-4,5-bisphosphate 3-kinase catalytic subunit alpha)
- BDNF (brain derived neurotrophic factor)
- PIK3R1 (phosphoinositide-3-kinase regulatory subunit 1)

Link: https://reactome.org/PathwayBrowser/#/R-HSA-9028335
